High confidence set
Mus musculus, miEAA, miRBase High confidence mature

microRNAs (816):
mmu-miR-5619-3p, mmu-miR-3102-5p.2-5p, mmu-miR-199b-3p, mmu-miR-7030-5p, mmu-miR-760-3p, mmu-miR-466n-3p, mmu-miR-329-5p, mmu-miR-137-3p, mmu-miR-12205-3p, mmu-miR-1a-2-5p, mmu-miR-760-5p, mmu-miR-3060-5p, mmu-miR-7b-3p, mmu-miR-669l-5p, mmu-miR-297c-3p, mmu-miR-374b-3p, mmu-miR-126a-5p, mmu-miR-669a-3-3p, mmu-miR-148a-5p, mmu-miR-28a-3p, mmu-miR-132-3p, mmu-miR-679-5p, mmu-miR-1298-3p, mmu-miR-574-5p, mmu-miR-211-3p,
mmu-miR-411-3p, mmu-miR-324-3p, mmu-miR-1968-5p, mmu-miR-7080-5p, mmu-miR-547-3p, mmu-miR-183-3p, mmu-miR-878-5p, mmu-miR-409-5p, mmu-miR-34b-3p, mmu-miR-6958-3p, mmu-miR-539-5p, mmu-miR-138-5p, mmu-miR-147-3p, mmu-miR-299a-5p, mmu-miR-124-5p, mmu-miR-202-3p, mmu-miR-301b-5p, mmu-miR-135a-1-3p, mmu-miR-421-5p, mmu-miR-99b-5p, mmu-miR-496a-5p, mmu-miR-296-5p, mmu-miR-107-3p, mmu-miR-1197-3p, mmu-miR-188-3p,
mmu-miR-3572-3p, mmu-miR-665-3p, mmu-miR-92b-3p, mmu-miR-488-3p, mmu-miR-674-3p, mmu-miR-20a-5p, mmu-miR-467a-5p, mmu-miR-1249-5p, mmu-miR-669e-5p, mmu-miR-193b-5p, mmu-miR-701-5p, mmu-miR-3072-5p, mmu-miR-7230-3p, mmu-miR-185-3p, mmu-miR-708-5p, mmu-miR-342-5p, mmu-miR-7030-3p, mmu-miR-200c-5p, mmu-miR-743a-5p, mmu-miR-7093-5p, mmu-miR-7003-5p, mmu-miR-134-3p, mmu-miR-1981-3p, mmu-miR-743b-5p, mmu-miR-217-5p,
mmu-miR-23a-5p, mmu-miR-466n-5p, mmu-miR-488-5p, mmu-miR-381-5p, mmu-miR-1193-5p, mmu-miR-12205-5p, mmu-miR-410-5p, mmu-miR-467a-3p, mmu-miR-6970-3p, mmu-miR-128-2-5p, mmu-miR-199a-5p, mmu-miR-501-5p, mmu-miR-701-3p, mmu-miR-7a-1-3p, mmu-miR-592-3p, mmu-miR-29b-2-5p, mmu-miR-9-3p, mmu-miR-540-3p, mmu-miR-320-5p, mmu-miR-708-3p, mmu-miR-291a-3p, mmu-miR-374c-5p, mmu-miR-92a-3p, mmu-miR-293-3p, mmu-miR-19a-3p,
mmu-miR-223-5p, mmu-miR-1943-5p, mmu-miR-377-5p, mmu-miR-590-5p, mmu-miR-350-5p, mmu-miR-188-5p, mmu-miR-493-3p, mmu-miR-465c-3p, mmu-miR-674-5p, mmu-miR-134-5p, mmu-miR-31-5p, mmu-miR-181a-5p, mmu-miR-3059-3p, mmu-miR-382-3p, mmu-miR-323-5p, mmu-miR-3058-5p, mmu-let-7f-1-3p, mmu-miR-127-5p, mmu-miR-302d-5p, mmu-miR-6933-5p, mmu-miR-10a-5p, mmu-miR-1198-3p, mmu-miR-329-3p, mmu-miR-467c-3p, mmu-miR-30c-5p,
mmu-miR-199a-3p, mmu-miR-615-5p, mmu-miR-292a-3p, mmu-miR-146b-5p, mmu-miR-302a-5p, mmu-miR-3103-3p, mmu-miR-223-3p, mmu-miR-412-5p, mmu-miR-429-5p, mmu-miR-34c-3p, mmu-miR-6922-5p, mmu-miR-496a-3p, mmu-miR-652-3p, mmu-miR-300-3p, mmu-miR-30e-3p, mmu-miR-1934-3p, mmu-miR-379-5p, mmu-miR-1843b-3p, mmu-let-7b-3p, mmu-miR-18a-3p, mmu-miR-130a-5p, mmu-miR-1a-1-5p, mmu-miR-574-3p, mmu-miR-3070-3p, mmu-miR-299a-3p,
mmu-miR-483-3p, mmu-miR-122-5p, mmu-miR-196b-3p, mmu-miR-743b-3p, mmu-miR-127-3p, mmu-miR-671-5p, mmu-miR-592-5p, mmu-miR-219a-2-3p, mmu-miR-155-5p, mmu-miR-669f-5p, mmu-miR-191-5p, mmu-miR-27a-5p, mmu-miR-125b-5p, mmu-miR-370-5p, mmu-miR-1968-3p, mmu-miR-295-5p, mmu-miR-1948-3p, mmu-miR-151-3p, mmu-miR-20a-3p, mmu-miR-377-3p, mmu-miR-590-3p, mmu-miR-20b-3p, mmu-miR-328-5p, mmu-miR-19b-2-5p, mmu-let-7g-3p,
mmu-miR-92a-1-5p, mmu-miR-28a-5p, mmu-miR-107-5p, mmu-miR-7230-5p, mmu-miR-126a-3p, mmu-miR-5129-3p, mmu-miR-7218-3p, mmu-miR-504-5p, mmu-miR-409-3p, mmu-miR-5114, mmu-miR-452-5p, mmu-miR-671-3p, mmu-miR-187-3p, mmu-miR-500-5p, mmu-miR-5107-5p, mmu-miR-212-5p, mmu-let-7a-1-3p, mmu-miR-92b-5p, mmu-miR-7b-5p, mmu-miR-615-3p, mmu-miR-106b-5p, mmu-miR-330-5p, mmu-miR-30b-5p, mmu-miR-344c-3p, mmu-miR-7046-5p,
mmu-miR-3066-5p, mmu-miR-182-3p, mmu-miR-383-3p, mmu-miR-3066-3p, mmu-miR-155-3p, mmu-miR-669a-3p, mmu-miR-34c-5p, mmu-miR-340-3p, mmu-miR-494-5p, mmu-miR-5619-5p, mmu-miR-875-5p, mmu-miR-874-3p, mmu-miR-376b-5p, mmu-miR-204-5p, mmu-miR-128-3p, mmu-miR-1264-5p, mmu-miR-3101-3p, mmu-miR-6921-3p, mmu-miR-219a-1-3p, mmu-miR-340-5p, mmu-miR-191-3p, mmu-miR-326-5p, mmu-miR-106b-3p, mmu-miR-98-5p, mmu-miR-669f-3p,
mmu-miR-106a-5p, mmu-miR-883a-3p, mmu-miR-669p-3p, mmu-miR-143-5p, mmu-miR-7223-3p, mmu-miR-802-5p, mmu-miR-194-1-3p, mmu-miR-146b-3p, mmu-miR-668-5p, mmu-miR-211-5p, mmu-miR-6922-3p, mmu-miR-881-5p, mmu-miR-194-5p, mmu-miR-24-1-5p, mmu-miR-500-3p, mmu-miR-100-5p, mmu-miR-17-5p, mmu-miR-196a-5p, mmu-miR-6516-3p, mmu-miR-450a-2-3p, mmu-miR-1839-5p, mmu-miR-290a-5p, mmu-miR-187-5p, mmu-miR-26b-5p, mmu-miR-181c-5p,
mmu-miR-182-5p, mmu-miR-742-3p, mmu-miR-669l-3p, mmu-miR-675-5p, mmu-miR-547-5p, mmu-miR-450a-5p, mmu-miR-27a-3p, mmu-miR-181d-5p, mmu-miR-297a-3p, mmu-miR-466l-3p, mmu-miR-3572-5p, mmu-miR-1933-5p, mmu-miR-452-3p, mmu-miR-450b-5p, mmu-miR-1249-3p, mmu-miR-3070-2-3p, mmu-miR-667-5p, mmu-miR-669d-3p, mmu-miR-128-1-5p, mmu-miR-411-5p, mmu-miR-5129-5p, mmu-miR-30d-3p, mmu-miR-7652-3p, mmu-miR-425-3p, mmu-miR-654-3p,
mmu-miR-362-3p, mmu-miR-3105-5p, mmu-let-7a-5p, mmu-miR-24-3p, mmu-miR-3069-3p, mmu-miR-214-3p, mmu-miR-673-5p, mmu-miR-434-3p, mmu-miR-202-5p, mmu-miR-7094-1-5p, mmu-miR-742-5p, mmu-miR-181b-5p, mmu-miR-7668-5p, mmu-miR-338-3p, mmu-miR-299b-3p, mmu-miR-302a-3p, mmu-miR-1193-3p, mmu-miR-101b-5p, mmu-miR-190a-3p, mmu-miR-21a-5p, mmu-miR-18b-5p, mmu-miR-1197-5p, mmu-miR-129-2-3p, mmu-miR-103-1-5p, mmu-miR-133b-5p,
mmu-miR-139-3p, mmu-miR-764-3p, mmu-miR-324-5p, mmu-miR-291b-5p, mmu-miR-32-3p, mmu-miR-216a-3p, mmu-miR-338-5p, mmu-miR-669p-5p, mmu-miR-29a-3p, mmu-let-7d-5p, mmu-miR-873a-5p, mmu-miR-3060-3p, mmu-miR-31-3p, mmu-miR-449a-5p, mmu-miR-3058-3p, mmu-miR-491-3p, mmu-miR-33-3p, mmu-miR-320-3p, mmu-miR-148a-3p, mmu-let-7g-5p, mmu-miR-582-5p, mmu-miR-676-5p, mmu-miR-345-3p, mmu-miR-466l-5p, mmu-miR-3102-3p.2-3p,
mmu-miR-133a-3p, mmu-miR-17-3p, mmu-miR-503-5p, mmu-miR-147-5p, mmu-miR-7046-3p, mmu-miR-598-5p, mmu-miR-129-1-3p, mmu-miR-3072-3p, mmu-miR-139-5p, mmu-miR-501-3p, mmu-miR-328-3p, mmu-miR-7656-3p, mmu-miR-27b-3p, mmu-miR-215-3p, mmu-miR-7008-3p, mmu-miR-218-1-3p, mmu-miR-1839-3p, mmu-miR-7070-5p, mmu-miR-293-5p, mmu-miR-200b-5p, mmu-miR-376a-5p, mmu-miR-744-5p, mmu-let-7c-2-3p, mmu-miR-218-5p, mmu-miR-186-3p,
mmu-miR-872-3p, mmu-miR-337-5p, mmu-miR-467b-5p, mmu-miR-130a-3p, mmu-miR-222-3p, mmu-miR-323-3p, mmu-miR-219a-5p, mmu-miR-465b-3p, mmu-miR-138-1-3p, mmu-miR-5615-5p, mmu-miR-1306-5p, mmu-miR-465b-5p, mmu-miR-871-5p, mmu-miR-1843b-5p, mmu-miR-210-5p, mmu-miR-344d-3-5p, mmu-miR-544-3p, mmu-miR-292a-5p, mmu-miR-15b-5p, mmu-miR-1247-3p, mmu-miR-26b-3p, mmu-miR-19a-5p, mmu-miR-92a-2-5p, mmu-miR-871-3p, mmu-miR-6911-3p,
mmu-miR-770-3p, mmu-miR-16-2-3p, mmu-miR-3079-3p, mmu-miR-1843a-3p, mmu-miR-1199-3p, mmu-miR-3101-5p, mmu-miR-221-5p, mmu-miR-532-3p, mmu-miR-339-5p, mmu-miR-7223-5p, mmu-miR-874-5p, mmu-miR-135b-5p, mmu-miR-450b-3p, mmu-miR-297b-5p, mmu-miR-150-5p, mmu-miR-666-3p, mmu-miR-378a-5p, mmu-miR-190b-3p, mmu-miR-3061-3p, mmu-miR-1948-5p, mmu-miR-23b-5p, mmu-miR-125a-3p, mmu-miR-669d-5p, mmu-miR-350-3p, mmu-miR-1b-3p,
mmu-miR-1964-5p, mmu-miR-490-5p, mmu-miR-300-5p, mmu-miR-379-3p, mmu-miR-208a-3p, mmu-miR-297c-5p, mmu-miR-376b-3p, mmu-miR-511-3p, mmu-miR-434-5p, mmu-miR-380-5p, mmu-miR-1a-3p, mmu-miR-296-3p, mmu-miR-465d-3p, mmu-miR-99a-3p, mmu-miR-23a-3p, mmu-miR-3095-5p, mmu-miR-30c-2-3p, mmu-miR-3098-3p, mmu-miR-15a-3p, mmu-miR-193a-5p, mmu-miR-880-5p, mmu-miR-410-3p, mmu-miR-378a-3p, mmu-miR-486b-5p, mmu-miR-6989-5p,
mmu-miR-7656-5p, mmu-miR-3073a-3p, mmu-miR-365-1-5p, mmu-miR-3057-5p, mmu-miR-670-5p, mmu-miR-7080-3p, mmu-let-7i-5p, mmu-miR-140-5p, mmu-miR-186-5p, mmu-miR-26a-5p, mmu-miR-298-3p, mmu-miR-881-3p, mmu-miR-208a-5p, mmu-miR-666-5p, mmu-miR-423-3p, mmu-miR-192-3p, mmu-miR-124-3p, mmu-miR-1247-5p, mmu-miR-883b-3p, mmu-miR-16-1-3p, mmu-miR-152-3p, mmu-miR-370-3p, mmu-miR-380-3p, mmu-miR-3059-5p, mmu-miR-1964-3p,
mmu-miR-99b-3p, mmu-miR-26a-1-3p, mmu-miR-3085-5p, mmu-miR-369-5p, mmu-miR-764-5p, mmu-miR-34a-3p, mmu-miR-190b-5p, mmu-miR-325-5p, mmu-miR-200b-3p, mmu-miR-201-5p, mmu-miR-758-3p, mmu-miR-3102-5p, mmu-let-7b-5p, mmu-miR-351-5p, mmu-miR-541-3p, mmu-miR-654-5p, mmu-miR-7008-5p, mmu-miR-668-3p, mmu-miR-383-5p, mmu-miR-196b-5p, mmu-miR-6516-5p, mmu-miR-1199-5p, mmu-miR-183-5p, mmu-miR-872-5p, mmu-miR-204-3p,
mmu-miR-3102-3p, mmu-miR-802-3p, mmu-miR-93-5p, mmu-miR-195a-5p, mmu-miR-551b-5p, mmu-miR-6933-3p, mmu-miR-883a-5p, mmu-miR-6540-3p, mmu-miR-196a-2-3p, mmu-miR-1843a-5p, mmu-miR-101b-3p, mmu-miR-135a-2-3p, mmu-miR-676-3p, mmu-miR-181b-2-3p, mmu-miR-433-3p, mmu-miR-741-5p, mmu-miR-532-5p, mmu-miR-6977-3p, mmu-miR-301a-5p, mmu-miR-149-5p, mmu-miR-200a-5p, mmu-miR-361-3p, mmu-miR-181a-1-3p, mmu-miR-299b-5p, mmu-miR-216a-5p,
mmu-miR-98-3p, mmu-miR-25-3p, mmu-miR-467d-5p, mmu-miR-335-5p, mmu-miR-16-5p, mmu-miR-363-5p, mmu-miR-344f-5p, mmu-miR-463-5p, mmu-miR-218-2-3p, mmu-miR-344c-5p, mmu-miR-148b-5p, mmu-miR-382-5p, mmu-miR-598-3p, mmu-miR-1b-5p, mmu-miR-6913-5p, mmu-miR-653-5p, mmu-miR-294-3p, mmu-miR-7218-5p, mmu-miR-181c-3p, mmu-miR-491-5p, mmu-miR-374b-5p, mmu-miR-495-5p, mmu-miR-192-5p, mmu-miR-140-3p, mmu-miR-669d-2-3p,
mmu-miR-344d-3p, mmu-miR-669o-3p, mmu-miR-6963-3p, mmu-miR-541-5p, mmu-miR-7070-3p, mmu-miR-19b-1-5p, mmu-miR-423-5p, mmu-miR-194-2-3p, mmu-miR-103-2-5p, mmu-miR-384-3p, mmu-miR-1941-5p, mmu-miR-30b-3p, mmu-miR-130b-3p, mmu-miR-222-5p, mmu-miR-421-3p, mmu-miR-376c-3p, mmu-miR-210-3p, mmu-miR-10a-3p, mmu-miR-23b-3p, mmu-let-7c-1-3p, mmu-miR-6913-3p, mmu-miR-215-5p, mmu-miR-7093-3p, mmu-miR-376a-3p, mmu-miR-3084-3p,
mmu-miR-148b-3p, mmu-miR-741-3p, mmu-miR-291b-3p, mmu-miR-3095-3p, mmu-miR-185-5p, mmu-miR-298-5p, mmu-miR-145a-5p, mmu-miR-6948-3p, mmu-miR-463-3p, mmu-miR-1960, mmu-miR-744-3p, mmu-miR-322-5p, mmu-miR-5615-3p, mmu-miR-1934-5p, mmu-miR-3105-3p, mmu-miR-325-3p, mmu-miR-465d-5p, mmu-miR-504-3p, mmu-miR-6958-5p, mmu-miR-465c-5p, mmu-miR-103-3p, mmu-miR-6911-5p, mmu-miR-7681-5p, mmu-miR-7a-5p, mmu-miR-448-3p,
mmu-miR-19b-3p, mmu-miR-6540-5p, mmu-miR-154-5p, mmu-miR-3109-5p, mmu-miR-3079-5p, mmu-miR-679-3p, mmu-miR-32-5p, mmu-miR-144-3p, mmu-miR-384-5p, mmu-miR-212-3p, mmu-miR-29a-5p, mmu-miR-7007-3p, mmu-miR-5134-5p, mmu-miR-27b-5p, mmu-miR-195a-3p, mmu-miR-34a-5p, mmu-miR-22-5p, mmu-miR-669c-3p, mmu-miR-221-3p, mmu-miR-669b-3p, mmu-miR-365-3p, mmu-miR-30a-3p, mmu-miR-470-5p, mmu-miR-24-2-5p, mmu-miR-137-5p,
mmu-miR-337-3p, mmu-miR-181b-1-3p, mmu-miR-6963-5p, mmu-miR-133b-3p, mmu-miR-1264-3p, mmu-miR-132-5p, mmu-miR-7094b-2-5p, mmu-miR-200a-3p, mmu-let-7i-3p, mmu-miR-483-5p, mmu-miR-1933-3p, mmu-miR-122-3p, mmu-miR-96-3p, mmu-miR-3103-5p, mmu-miR-758-5p, mmu-miR-374c-3p, mmu-miR-7003-3p, mmu-miR-181d-3p, mmu-miR-136-5p, mmu-miR-136-3p, mmu-miR-214-5p, mmu-miR-150-3p, mmu-miR-133a-5p, mmu-miR-1955-5p, mmu-miR-199b-5p,
mmu-miR-6921-5p, mmu-miR-99a-5p, mmu-miR-450a-1-3p, mmu-miR-135a-5p, mmu-miR-200c-3p, mmu-miR-486a-5p, mmu-miR-146a-3p, mmu-miR-542-5p, mmu-miR-7094-3p, mmu-miR-653-3p, mmu-miR-669m-3p, mmu-miR-146a-5p, mmu-let-7c-5p, mmu-miR-196a-1-3p, mmu-miR-544-5p, mmu-miR-486b-3p, mmu-miR-29b-3p, mmu-miR-539-3p, mmu-miR-190a-5p, mmu-miR-125b-2-3p, mmu-miR-494-3p, mmu-miR-471-3p, mmu-miR-412-3p, mmu-miR-6970-5p, mmu-miR-3085-3p,
mmu-miR-499-5p, mmu-miR-9-5p, mmu-miR-100-3p, mmu-miR-880-3p, mmu-miR-1941-3p, mmu-miR-698-5p, mmu-miR-362-5p, mmu-miR-669a-5p, mmu-miR-448-5p, mmu-miR-486a-3p, mmu-miR-33-5p, mmu-miR-675-3p, mmu-miR-7683-3p, mmu-miR-143-3p, mmu-miR-652-5p, mmu-miR-322-3p, mmu-let-7f-5p, mmu-miR-672-5p, mmu-miR-879-5p, mmu-miR-301b-3p, mmu-miR-873a-3p, mmu-miR-301a-3p, mmu-miR-193a-3p, mmu-miR-6989-3p, mmu-miR-217-3p,
mmu-miR-361-5p, mmu-miR-672-3p, mmu-miR-667-3p, mmu-miR-25-5p, mmu-miR-93-3p, mmu-miR-152-5p, mmu-miR-290a-3p, mmu-miR-7652-5p, mmu-miR-144-5p, mmu-miR-297a-5p, mmu-miR-291a-5p, mmu-miR-18b-3p, mmu-miR-216b-3p, mmu-miR-669c-5p, mmu-miR-466d-3p, mmu-miR-205-3p, mmu-miR-490-3p, mmu-miR-493-5p, mmu-miR-302c-5p, mmu-miR-326-3p, mmu-miR-3109-3p, mmu-miR-15a-5p, mmu-miR-879-3p, mmu-miR-130b-5p, mmu-miR-673-3p,
mmu-miR-3084-5p, mmu-miR-449a-3p, mmu-miR-335-3p, mmu-miR-3091-5p, mmu-miR-582-3p, mmu-miR-30e-5p, mmu-miR-339-3p, mmu-miR-470-3p, mmu-miR-96-5p, mmu-miR-1955-3p, mmu-miR-770-5p, mmu-miR-344f-3p, mmu-miR-294-5p, mmu-miR-511-5p, mmu-miR-181a-2-3p, mmu-miR-151-5p, mmu-miR-101a-3p, mmu-miR-467d-3p, mmu-miR-467e-3p, mmu-miR-6929-3p, mmu-miR-6929-5p, mmu-miR-129-5p, mmu-miR-1306-3p, mmu-miR-302c-3p, mmu-miR-875-3p,
mmu-miR-26a-2-3p, mmu-miR-7683-5p, mmu-miR-30d-5p, mmu-miR-700-5p, mmu-miR-1938, mmu-miR-669e-3p, mmu-miR-6948-5p, mmu-miR-7681-3p, mmu-miR-6957-3p, mmu-miR-3070-5p, mmu-miR-363-3p, mmu-miR-30c-1-3p, mmu-miR-665-5p, mmu-miR-429-3p, mmu-miR-3098-5p, mmu-let-7a-2-3p, mmu-miR-5134-3p, mmu-miR-34b-5p, mmu-miR-125b-1-3p, mmu-miR-295-3p, mmu-miR-154-3p, mmu-miR-425-5p, mmu-let-7e-3p, mmu-miR-135b-3p, mmu-miR-503-3p,
mmu-miR-7a-2-3p, mmu-miR-106a-3p, mmu-miR-6977-5p, mmu-miR-376c-5p, mmu-miR-883b-5p, mmu-miR-3069-5p, mmu-miR-1298-5p, mmu-miR-342-3p, mmu-miR-467b-3p, mmu-miR-466d-5p, mmu-miR-540-5p, mmu-miR-15b-3p, mmu-miR-125a-5p, mmu-let-7e-5p, mmu-miR-20b-5p, mmu-miR-698-3p, mmu-miR-193b-3p, mmu-miR-297b-3p, mmu-miR-669o-5p, mmu-miR-6957-5p, mmu-miR-149-3p, mmu-miR-22-3p, mmu-miR-878-3p, mmu-miR-3057-3p, mmu-miR-3091-3p,
mmu-miR-369-3p, mmu-miR-670-3p, mmu-miR-499-3p, mmu-miR-365-2-5p, mmu-miR-29b-1-5p, mmu-miR-381-3p, mmu-miR-1981-5p, mmu-miR-101a-5p, mmu-miR-30a-5p, mmu-miR-205-5p, mmu-miR-18a-5p, mmu-miR-669m-5p, mmu-miR-669b-5p, mmu-miR-3093-5p, mmu-miR-471-5p, mmu-miR-1198-5p, mmu-miR-7668-3p, mmu-miR-542-3p, mmu-miR-3093-3p, mmu-miR-495-3p, mmu-miR-700-3p, mmu-let-7f-2-3p, mmu-miR-345-5p, mmu-miR-302d-3p, mmu-miR-551b-3p,
mmu-miR-467c-5p, mmu-miR-467e-5p, mmu-miR-21a-3p, mmu-miR-216b-5p, mmu-miR-330-3p, mmu-miR-743a-3p, mmu-let-7d-3p, mmu-miR-7007-5p, mmu-miR-145a-3p, mmu-miR-1943-3p, mmu-miR-201-3p, mmu-miR-351-3p, mmu-miR-5107-3p, mmu-miR-3061-5p, mmu-miR-433-5p, mmu-miR-3073a-5p
